# regulation of fungal-type cell wall (1->3)-alpha-glucan biosynthetic process

Organism: Candida albicans SC5314
Source: Gene Ontology annotations
Aspect: biological process
Evidence codes: IEA electronic annotation

Any process that modulates the frequency, rate or extent of the chemical reactions and pathways resulting in the formation of (1->3)-alpha glucans, compounds composed of glucose residues linked by (1->3)-alpha-D-glucosidic bonds, found in fungal-type cell walls, including those of ascospores.

Genes annotated directly (3):
- RHO2 (Rho family GTPase): acts upstream of or within, IEA
- RHO1 (Rho family GTPase): acts upstream of or within, IEA
- PKC1 (protein kinase C): acts upstream of or within, IEA

Identifier: GO:0070610
Synonyms: regulation of fungal type cell wall 1,3-alpha-glucan biosynthetic process; regulation of fungal-type cell wall 1,3-alpha-glucan anabolism; regulation of fungal-type cell wall 1,3-alpha-glucan biosynthesis; regulation of fungal-type cell wall 1,3-alpha-glucan formation; regulation of fungal-type cell wall 1,3-alpha-glucan synthesis; regulation of fungal-type cell wall alpha-1,3-glucan anabolism
Parent terms: is a regulation of fungal-type cell wall biogenesis; is a regulation of cell wall (1->3)-alpha-glucan biosynthetic process
Regulates: regulates fungal-type cell wall (1->3)-alpha-glucan biosynthetic process
